Disease: Noonan syndrome
Species: Homo sapiens
Database: Orphanet rare diseases and associated genes
Description: A rare, highly variable, multisystemic disorder mainly characterized by short stature, distinctive facial features, congenital heart defects, cardiomyopathy and an increased risk to develop tumors in childhood.
Identifier: ORPHA:648
Parent terms: is a Syndrome associated with hypertrophic cardiomyopathy; is a Noonan syndrome and Noonan-related syndrome; is a Syndromic craniosynostosis; is a Syndromic outer canthal malposition; is a Rare disorder with ptosis; is a Multiple congenital anomalies/dysmorphic syndrome-intellectual disability; is a Disorder with multisystemic involvement and primary lymphedema; is a Syndromic renal or urinary tract malformation; is a Rare disorder with a moyamoya angiopathy; is a Genetic multiple congenital anomalies/dysmorphic syndrome-intellectual disability; is a Polymalformative genetic syndrome with increased risk of developing cancer; is a Inherited hematologic cancer-predisposing syndrome; is a Rare disorder with hypergonadotropic hypogonadism

Associated genes (15):
- BRAF (B-Raf proto-oncogene, serine/threonine kinase): disease-causing germline mutation(s), PMID:19206169
- CBL (Cbl proto-oncogene): disease-causing germline mutation(s), PMID:25952305
- KRAS (KRas proto-oncogene, GTPase): disease-causing germline mutation(s), PMID:16773572
- LZTR1 (leucine zipper like post translational regulator 1): disease-causing germline mutation(s), PMID:25795793
- MRAS (muscle RAS oncogene homolog): disease-causing germline mutation(s), PMID:28289718
- NRAS (NRAS proto-oncogene, GTPase): disease-causing germline mutation(s), PMID:19966803
- PTPN11 (protein tyrosine phosphatase non-receptor type 11): disease-causing germline mutation(s), PMID:19760651
- RAF1 (Raf-1 proto-oncogene, serine/threonine kinase): disease-causing germline mutation(s) (gain of function), PMID:17603483
- RASA2 (RAS p21 protein activator 2): disease-causing germline mutation(s) (loss of function), PMID:25049390
- RIT1 (Ras like without CAAX 1): disease-causing germline mutation(s) (gain of function), PMID:23791108
- RRAS (RAS related): candidate gene tested, (not yet assessed) PMID:24705357
- RRAS2 (RAS related 2): disease-causing germline mutation(s), PMID:31130285
- SOS1 (SOS Ras/Rac guanine nucleotide exchange factor 1): disease-causing germline mutation(s) (gain of function), PMID:17143285
- SOS2 (SOS Ras/Rho guanine nucleotide exchange factor 2): disease-causing germline mutation(s), PMID:25795793
- SPRED2 (sprouty related EVH1 domain containing 2): disease-causing germline mutation(s), PMID:34626534
